Organism: Homo sapiens
Source: ChEA3 tissue library, fibroblast
Content: genes co-expressed with the factor in samples of this tissue

Co-expressed genes (300):
TRIB3, SESN2, SAT2, IFRD1, HERPUD1, FTL, B2M, RP11-34P1.1, COX6A1, SARS1, COX7A2L, FNIP1, ATP6V0D1, ANKFN1, CREBRF, GOT1, IFT20, POLD4, ZNF605, ASAH1, PLA2G10, MXD1, BDH2, WASHC3, GDF15,
TPD52L1, RIOK3, ATG4A, ACTR10, TMEM35B, ZNF536, HEXA, ZKSCAN8P2, STAT2, MGST3, YPEL5, COX4I1, NR1I3, A1CF, CSAD, GABARAP, RP11-435I10.4, ADAM29, N4BP2L2, SMIM26, RP11-133K1.1, ANGPTL1, BORCS7, CYP3A43, ZC3H8,
AMMECR1L, ATP6V1G2, TLR9, AP000357.4, RPS4XP3, CARS1, PTEN, TMEM273, RP11-112J1.1, USP3, SQSTM1, ZNF442, RNASEK, MPPE1, TMEM59, GOLGA7, FUT2BP, GHITM, LURAP1L, TCEAL4, GABARAPL2, TTC8, RUNX1T1, TTC9B, PLA2G5,
RERG, RIMKLA, CFAP97D1, LAMTOR2, CYSTM1, TTC22, HBP1, PNPLA8, CRBN, TMEM233, TMEM229B, BNIP3L, PAQR7, RERGL, SAR1A, MUC5B, NRBF2, DAZAP2, SLFN5, NTPCR, FLYWCH1, PLIN2, RPS19, ARL6IP5, INO80B,
UBE2L6, CSF3R, NDUFA12, NCR3, FBXW7, ZBTB43, RP13-130D24.1, NCK1, RPL15P2, TAX1BP1, CTC-260F20.3, PLPPR1, PDE4C, MYCBPAP, TRAPPC2L, RP11-234B24.6, SELENOWP1, HAP1, SKP1, GPAT3, ATP6V1G1, STOML1, DHRS3, MIER1, PHYHIPL,
BLVRB, SEC22B, IFNGR1, FAM171B, GSTT1, TMEM100, HMGCS2, PKMP3, CLGN, ATP6V1F, MGARP, NDUFV2P1, TM2D1, AK9, OSTN, ABCG1, KCTD19, GNPDA1, NDUFB4, IL17F, ALG3, ATP6V0B, DNAI3, RNF19A, UBE2B,
ANKRD10, RP11-288E14.2, RP11-49K24.6, NIT1, SNX2, SDHAP1, SCAND2P, IGLV9-49, TRBVA, GTF2H1, CPEB4, HAX1, REXO2, TBL1XR1, IFITM3, ZNF701, ICOSLG, COMMD3, SMARCD3, MORN5, ECH1, GPX2, SDF2, RP11-111F16.2, PHYHD1,
AC090625.1, RNF146, UBE2M, MPV17, CFAP263, PDCD4, KIFAP3, SALL4P6, TSPYL1, TMEM242, MDH1, TAPT1, IFI16, SPOP, SLC7A9, SDHD, IFITM2, RPL15, ABHD4, WARS1, IAH1, WNT7B, NDUFA13, NPC1L1, BICC1,
TMEM38A, SLC48A1, OR5S1P, HMGCL, NKIRAS1, MTFR1L, RRAGB, ISCU, GPNMB, ETFRF1, ARMC9, DGKB, ATP5PF, FAP, CABP4, CSNK1A1, ERMN, SLC35F6, CFAP36, IFT43, RWDD2A, SEL1L, ABCA1, CCDC66, RAB33A,
SSBP2, COX14, PCDHGA8, LARP6, ERN1, SMIM30, AC006386.1, AC012005.1, ALG1L11P, DGLUCY, GEMIN8, ZNF667, SFTPB, WASHC2C, BLOC1S3, CCDC159, CTD-2073O6.1, EXOSC1, ENPP5, CD63, PARP9, LAMP2, DCUN1D4, HOXA10, CDKL3,
EIF1B, IL10RB, DPYSL2, GSTM2, BEX4, ERICH2, TUBE1, TMEM14C, CASP1, RHBDD2, HMGB1P8, RAB33B, RPS18P13, RGPD5, LUM, NNMT, NDUFS4, ITGAM, C6orf163, DYRK4, PPP1R15A, TEX29, VN1R110P, NLRP9, RP11-113K21.3,
DENND10, HADHB, COX15, WBP4, ALLC, CH17-5A7.1, PNKD, CX3CR1, CALCOCO2, MPC1, FSAF1, SYT11, AVIL, AKR1C3, LYRM1, DUSP11, REV3L, PRXL2C, SERPINB1, KLHL24, RP11-345F18.1, FRG1HP, CIROZ, NUTM2B, HMGB3P22

Transcription factor: DDIT3 (DNA damage inducible transcript 3)
